GO term: pericentric heterochromatin
Species: Danio rerio
Database: Gene Ontology annotations
Description: Heterochromatin that is located adjacent to the CENP-A rich centromere 'central core' and characterized by methylated H3 histone at lysine 9 (H3K9me2/H3K9me3).
Identifier: GO:0005721
Synonyms: centric heterochromatin; centromeric heterochromatin
Parent terms: is a heterochromatin; part of chromosome, centromeric region
Aspect: cellular component
Evidence codes: IBA biological aspect of ancestor; ISS sequence or structural similarity

Genes annotated directly (5):
- lrwd1 (leucine-rich repeats and WD repeat domain containing 1): located in, ISS
- cbx3a (chromobox 3a): is active in, IBA
- atrx (ATRX chromatin remodeler): is active in, IBA
- suv39h1a (SUV39H1 histone lysine methyltransferase a): is active in, ISS
- cbx1a (chromobox 1a): is active in, IBA
